Organism: Xenopus laevis
Source: Alliance of Genome Resources disease annotations
Evidence codes: IEA electronic annotation

Associated genes (2):
- slc9a1.L (solute carrier family 9 member 1 L homeolog): implicated via orthology, IEA based on SLC9A1 (Hsa)
- slc9a1.S (solute carrier family 9 member 1 S homeolog): implicated via orthology, IEA based on SLC9A1 (Hsa)

Disease: autosomal recessive spinocerebellar ataxia 19
An autosomal recessive cerebellar ataxia that is characterized by postnatal onset of severe progressive sensorineural hearing loss and progressive cerebellar ataxia and that has material basis in homozygous mutation in the SLC9A1 gene on chromosome 1p36.
Identifier: DOID:0080065
Synonyms: Lichtenstein-Knorr syndrome; LIKNS; SCAR19
Parent terms: is a autosomal recessive cerebellar ataxia; is a sensorineural hearing loss; is a primary cerebellar degeneration
